Relations of Homo sapiens PI4KB in curated interaction databases, through Pathway Commons

PI4KB interacts with ACBD3 (IntAct) [PMID 22124328, 23572552]; APEX1 (BioGRID) [PMID 28986522]; ARF1 (BioGRID) [PMID 35844135]; ARL5A (BioGRID) [PMID 35844135]; ARL5B (BioGRID) [PMID 35844135]; ARMH3 (IntAct/BioGRID) [PMID 23572552, 26472760]; ATF2 (BIND) [PMID 15546613]; CASP1 (IntAct/BioGRID) [PMID 26186194, 28514442, 33961781]; CBY1 (IntAct/BioGRID) [PMID 27173435]; CDK7 (IntAct/BioGRID) [PMID 26186194, 28514442, 33961781]; DNAJC10 (IntAct/BioGRID) [PMID 28514442, 33961781]; E2F1 (BIND) [PMID 11799066, 11799067, 15706352, 15731768]; E2F2 (BIND) [PMID 15706352]; E2F3 (BIND) [PMID 15706352]; E2F4 (BIND) [PMID 11799066, 11799067, 15525513, 15706352, 15782160, 15861133]; EBAG9 (BioGRID) [PMID 34079125]; EGLN3 (BioGRID) [PMID 26972000]; EGR2 (BIND) [PMID 11909874]; EGR3 (BIND) [PMID 11909874]; FBXW7 (BioGRID) [PMID 29346117]; FOXM1 (BIND) [PMID 15654331]; GBA1 (IntAct) [PMID 23572552]; GGA2 (BioGRID) [PMID 28289207]; GSPT1 (BioGRID) [PMID 35831314]; HNF4A (BIND) [PMID 14988562].
PI4KB interacts with HSPA1A (BioGRID) [PMID 33961781]; HSPA1B (BioGRID) [PMID 33961781]; HSPA7 (BioGRID) [PMID 33961781]; JARID2 (BIND) [PMID 15542826]; JUN (BIND) [PMID 15546613]; KBTBD7 (IntAct/BioGRID) [PMID 20562859, 28514442, 33961781]; KDM5A (BIND) [PMID 15949438]; LAMTOR1 (BioGRID) [PMID 34079125]; LRFN4 (IntAct) [PMID 23572552]; LSM1 (BioGRID) [PMID 33961781]; MAPK3 (BioGRID) [PMID 26459638]; MBD1 (BIND) [PMID 14633992]; MECP2 (BIND) [PMID 14633992]; MED6 (BIND) [PMID 15808511]; MOCS1 (BioGRID) [PMID 33961781]; MTA2 (IntAct) [PMID 23572552]; MYCBP2 (IntAct/BioGRID) [PMID 21653829]; NCS1 (BioGRID/HPRD) [PMID 11526106, 14607934]; NOLC1 (BioGRID) [PMID 29999490]; NR3C1 (BioGRID) [PMID 31182584]; ONECUT1 (BIND) [PMID 14988562]; PARP1 (BIND) [PMID 15808511]; POLR2A (BIND) [PMID 15899964]; PPP2R2A (IntAct) [PMID 23572552]; PRKD1 (BIND) [PMID 16100512].
PI4KB interacts with PRKD2 (BIND) [PMID 16100512]; PRKD3 (BIND) [PMID 16100512]; RAB11A (IntAct/DIP/BioGRID) [PMID 24876499, 34079125, 35844135, 37232246]; RAB11B (IntAct/BioGRID) [PMID 23572552, 33961781, 35844135]; RAB11FIP3 (IntAct/DIP) [PMID 24876499]; RAB14 (BioGRID) [PMID 35844135]; RAB3IP (IntAct/BioGRID) [PMID 27173435]; RAB5A (BioGRID) [PMID 34079125]; RAB7A (BioGRID) [PMID 34432599]; RAB9A (BioGRID) [PMID 34079125]; RB1 (BIND) [PMID 15949438]; RBL2 (BIND) [PMID 15525513, 15861133]; RDM1 (IntAct/BioGRID) [PMID 26186194, 28514442, 33961781]; RHOBTB1 (BIND) [PMID 15949438]; S100A6 (BioGRID) [PMID 33961781]; SFN (IntAct/BioGRID) [PMID 15778465]; SMARCA4 (BIND) [PMID 15780937]; SMC3 (BioGRID) [PMID 35831314]; STK24 (BioGRID) [PMID 35831314]; STX6 (BioGRID) [PMID 34079125]; TAF1 (BIND) [PMID 15899964, 15988478]; TCOF1 (BioGRID) [PMID 29999490]; THRA (BIND) [PMID 15808511]; TRIM67 (BioGRID) [PMID 36215168]; UTRN (IntAct/BioGRID) [PMID 26496610].
PI4KB interacts with XPO1 (BioGRID) [PMID 26673895]; YWHAB (IntAct/BioGRID/HPRD) [PMID 15324660, 17353931, 24255178, 28514442, 33961781, 35271311]; YWHAE (BioGRID) [PMID 35271311]; YWHAG (IntAct/BioGRID/HPRD) [PMID 15324660, 17353931, 28514442, 33961781, 35271311, 36931259]; YWHAH (IntAct/BioGRID) [PMID 28514442, 33961781, 35271311, 36931259]; YWHAQ (IntAct/BioGRID/HPRD) [PMID 15324660, 16912074, 17353931, 28514442, 33961781, 35271311 and 1 more]; YWHAZ (IntAct/BioGRID) [PMID 28514442, 33961781, 35271311]; ZBTB33 (BIND) [PMID 15543138]; ZFPL1 (BioGRID) [PMID 34079125].